Organism: Homo sapiens
Source: miEAA, miRPathDB GO Biological process mature

microRNAs (1):
- hsa-miR-22-3p

microRNA set: regulation of appetite
